Set: BCL6
Species: Homo sapiens
Database: Harmonizome dataset JASPAR Predicted Human Transcription Factor Targets 2025
Description: B-cell CLL/lymphoma 6. The protein encoded by this gene is a zinc finger transcription factor and contains an N-terminal POZ domain. This protein acts as a sequence-specific repressor of transcription, and has been shown to modulate the transcription of START-dependent IL-4 responses of B cells. This protein can interact with a variety of POZ-containing proteins that function as transcription corepressors. This gene is found to be frequently translocated and hypermutated in diffuse large-cell lymphoma (DLCL), and may be involved in the pathogenesis of DLCL. Alternatively spliced transcript variants encoding different protein isoforms have been found for this gene. [provided by RefSeq, Sep 2008] (NCBI Entrez Gene Database, 604)
Link: https://ncbi.nlm.nih.gov/gene/604
Set type: transcription factor
Association: target gene-transcription factor associations predicted using known transcription factor binding site motifs
Measurement: association by computational motif search

Genes (2500):
H4C15, H3C7, H2BC4, GLMN, P2RY8, MRI1, ARL17B, PRR20E, MC2R, H2AC11, UCMA, ISY1-RAB43, POTEB3, PYDC1, CPA2, FAM25G, TGDS, SESN2, RPAP2, NRAS, TPX2, SGO1, TOX4, HERC3, CT45A8,
FPGT-TNNI3K, RIDA, REPS2, CEP15, SLC7A13, SLC16A1, OR2T5, MRC1, NPRL2, RNF113A, TAGLN, LMCD1, TTK, SLITRK5, DDTL, TDRD1, USP25, OR2B11, TAC4, HOMER2, OR8B3, HMGXB3, SPDYE8, MINDY4, EPPIN-WFDC6,
MRPL42, CMC4, IGF1, TCF21, POLL, NEBL, ALG10B, SERINC3, FGFBP3, ANKRD37, CFH, PRKCSH, ZNF227, PCDHB11, CDC7, VSTM2B, ZNF518B, KLHL15, NOX3, RNF220, ACMSD, FMC1-LUC7L2, DMTF1, SEC61G, KIAA1143,
BAG4, SCGB2B2, PYURF, PIGY, CAPZA3, PLCZ1, ZKSCAN2, ZC3H7B, GRID2, PCDHGA12, QARS1, NUTM2G, CCNA1, OR2T27, MPZ, VPS53, SOCS2, NTMT2, TMEM129, ZEB2, POC1B-GALNT4, MRPL30, PLA2G5, LSMEM2, CALCRL,
PMP2, PPP1R42, SELPLG, DDI1, TMEM154, PALS1, BDH1, BAK1, MITD1, PTP4A3, FUBP3, TPD52, PM20D1, ERCC6, PLPPR3, CCL5, PCNX4, FAM222B, ELP6, NDUFA1, RBM15, LY6G6C, DDX23, MINDY4B, MYL12B,
RPP25L, MMP1, ZMAT2, TEX36, PIK3R4, TEX53, MOCS3, OR4C16, ACOD1, ID2, EPPIN, B3GALNT1, SPDYE16, ARHGAP29, COMMD3-BMI1, BPGM, DUSP28, KRTAP21-1, IFNE, PRR15L, SNRNP27, COMMD3, CR1L, ATF5, CGGBP1,
BANF2, SPANXA2, TAAR1, SELENOP, ANXA2R, PPP4R3B, UQCR10, AIFM2, MSMB, SEPSECS, CEP290, TMTC3, TRIM49D2, SLC6A4, OR4F15, BRD8, KIF20A, CXCL6, DCAF10, TOP1, ZNF75A, VPS36, EFCAB5, PREX2, SLC39A13-AS1,
SPATA9, RSKR, IFI35, TMEM174, SPDYE21, RAB33B, TMED7-TICAM2, H2BC12, ZNF133, PRL, TMEM101, RUSC1, RPN1, GCGR, AFTPH, SPAG8, RNASE7, CPE, VSIG1, CAPN2, ADAM29, MLKL, OR11H4, PARD3, NAA35,
ZNF311, COPS3, RBM14-RBM4, KERA, SYNPO2, SPNS1, PDCL2, CNN3, CDK16, CNPY2, PLCH1, METTL3, PSMG4, ISOC2, EXOC8, SNX19, OR2S2, PINX1, TMEM272, IL17RD, SLC13A1, PRDM1, TMEM208, PIK3IP1, CSDE1,
CCR7, CLNS1A, DMAP1, FN3KRP, THADA, CD8B, IL23A, H2AC4, HSP90B1, SERPING1, ZNF221, CCM2, SULT1C4, RRP9, DZIP3, TJAP1, ELP5, CIP2A, TNFRSF11A, ANO6, CT45A7, OR51G2, FOXA3, MKNK1, MOB3C,
H2AC6, PITRM1, GPR174, NKX2-2, RNF214, LIMD1, MBNL2, LDHB, CAMK2A, CENPN, ZDHHC5, TRIM40, HEATR1, TNFRSF19, TDRKH, KIAA0040, ESR2, CT45A10, DNAJC28, BHLHA15, SLFN11, TXNDC2, MROH5, MMAB, MRPL37,
ABCA13, AMBP, MAP4K4, VWA7, TBX4, ZMYND15, OR8G5, FAM240A, TMEM184A, HAPLN1, TRIML1, LYVE1, SOAT2, ZNF157, DDX5, CCND1, SON, CD200R1, OR5H14, GUCY2D, MYLK4, GPHA2, OR6Q1, WFDC1, LEAP2,
OR10G2, LRRC28, TTC23, IFNB1, CD96, APBB1IP, CYP1A1, SHOX, TMSB15C, GOLGA8B, FGGY, LCLAT1, PLCL1, KDM4A, AHCYL1, SERPINA2, PDSS2, LSM1, LAMP5, ECT2, GCNT3, SNRPF, TMEM38B, ZFP42, LY96,
JKAMP, L3HYPDH, SOX15, PRNP, CDPF1, DNAH8, ZNRF4, TMX2, HTR3B, BAZ2B, ZNF302, CHD8, CXCL10, GPR50, CBLIF, ACOXL, EEF1AKMT1, GFRA3, PSMB3, NUDT12, PLAC9, IQCF3, SPATA3, TMEM9, VMO1,
TCF7L2, PROKR1, SLC51A, ZDHHC19, OR52P1, XCL2, ZNF710, MFSD6, NYAP2, IQCN, SLC6A14, RGL4, MMACHC, SECISBP2, TMEM35B, OR52K1, TMEM82, HS3ST6, CD2, IDI2, ZNF417, GADD45A, AKT1S1, THAP6, ZNF544,
TLCD4, GLDC, PCM1, TIGAR, ALDH3A1, DPEP2, TAS2R39, GLS2, GPCPD1, GKN1, FAM237A, FZD6, TNIP1, PRR9, NOX5, ATG16L2, TRIM6-TRIM34, CPAMD8, LIPJ, EIF4EBP3, OR4M2B, SYT4, GEMIN4, RDH11, OR4M1,
TMSB10, NEK8, TMEM59, GRM6, MS4A12, UGT1A4, GPATCH2, ZNF322, ZNF284, KCNAB1, EDN3, NUP85, ZNF233, TPH1, ADCY8, MOB4, OCIAD1, NCF4, FBXO9, BCL2A1, MSI1, TAFA5, SOX4, FLOT2, ZNF112,
SELENOM, LRTM3, FPR3, XNDC1N, RNF141, ATP23, SOD3, TMOD1, DOP1B, EFNB3, FEM1C, YTHDF2, KRT38, PLPP6, IAPP, GMCL2, TSTD1, DLC1, PCCA, TSPAN32, OR11H1, OR11H12, DDB2, DLGAP3, MARCHF3,
DSPP, DEFB106A, KIAA1217, HIGD2A, NOP16, BCHE, MGA, BRINP3, CSTA, GNAT3, LGALS13, PRR23D2, DHPS, TMEM231, WDR89, PPIH, ERLN, MOGAT2, IL17F, ZFYVE16, ZFX, CATSPERE, TDRD10, PGRMC1, SLC20A2,
CATSPERB, RCBTB2, GH1, TRIM23, DDO, ISLR, ACSF2, SLCO6A1, MCC, HSFY2, ITGA3, DIAPH2, TRIM36, ZNF226, COL6A5, PIK3CA, PKMYT1, NACA, SPRR1B, C2CD4B, RFXAP, ABCG8, KRTAP5-11, BOC, ZC3H15,
LIMS1, DPF3, SELENBP1, PLEKHG3, EBAG9, GRAMD1C, KLHL1, FLRT3, CCL22, NFE2L3, SEMA3E, CNTNAP4, TAF11L14, TRMT61B, P3H2, PENK, TAF7, PRRT1, SLC17A2, TMPO, HOXD10, FFAR1, CCDC51, SMC3, AMELY,
MTURN, MYZAP, MAP3K19, HSD17B2, MED12, NTM, LINC02762, OSBPL3, AQP3, DNAJC5, ACKR4, CD40LG, RPRM, GALNT2, RNF7, LYPLA1, NRXN1, FAM184B, CDKN1B, BPNT1, OR1C1, OR4C3, RNF2, NOXRED1, SLC48A1,
LY6G6F, HNRNPCL4, SLFN13, GP2, ANKRD55, TRAF1, SYDE1, UPK1B, OTP, SLC19A1, SLC25A46, PRKG2, HEY2, STX17, ZDHHC20, MCM3, NEUROD4, ARHGEF19, FBXL8, TM6SF1, SERPINA9, RHEX, USP17L30, USP17L28, USP17L22,
USP17L23, USP17L20, USP17L5, USP17L29, USP17L26, USP17L27, USP17L24, USP17L25, USP17L15, USP17L13, MMP28, BRPF3, CCDC22, CPNE6, FYCO1, LTB4R2, SCGB1C2, TOPAZ1, BMAL2, KRT73, SPRY2, RNASE12, JAK2, MT1F, TIGD7,
DHX40, TAOK1, CALCB, EDNRB, USP42, MEF2C, ST6GALNAC1, STK4, H2AC12, CRIPTO3, AKR1B10, EXOSC10, DYNLL1, ACTR3, MFSD2A, GP9, TRPC3, CHRM3, WDFY2, PMM2, GGA1, LPL, ZNF547, ATP6V0B, PLA2G2C,
BLID, PIP4K2B, ZNF79, NEO1, SEMA3D, PPP1R7, SERTM1, MRPL43, GYS1, RUVBL2, LIPG, FGF12, PNLIPRP1, FOXN4, DTNA, ABCG2, G6PC3, SDHB, SPDYE5, SCAMP3, VHLL, ABCC11, NLRP14, ZNF214, PADI4,
SRD5A3, MRFAP1L2, COL7A1, OR52E8, GRIPAP1, OR12D2, THY1, CARD18, SPATC1L, AP1S1, CLVS1, LAMA4, HOOK2, TINAG, MMP26, RTTN, COL6A3, SETMAR, HOATZ, OR7D4, SEMG1, NRDE2, SH3D19, CLRN3, OR8K5,
IFIT2, NCR3, CELF2, ETV7, CCDC171, LELP1, ADGRL4, GMPS, BUB1B-PAK6, NRF1, OGN, RBAK-RBAKDN, SH2D1A, PYCARD, PVRIG, TMEM232, GARNL3, ALDH1A3, NAT8, PRAMEF26, GFRA4, SCN10A, ABHD2, CEP76, MREG,
SCIMP, MTMR2, ASCL4, LIN7C, TLK2, ANKRD44, TAF2, NAA15, H1-5, ANKRD63, KIAA0586, ZNF761, BTNL8, PRAME, PRKD2, PLXNA2, GLRA3, TRIM75, STAMBPL1, MXRA5, KCNC2, DNAAF3, XAGE1A, ENPP2, GPKOW,
LTC4S, BUB3, SPATA31C2, GCLC, CA10, GATA6, RAB2B, BNIP1, SRPX, FTHL17, FAM161A, PHOSPHO1, TEX12, DEFB108B, WNT5A, RNF182, KLHDC8B, S1PR1, CACNA1F, APOC2, OR13D1, CYP19A1, ERP27, SCML4, ZNF181,
PARP3, STAT1, MTX3, THBS4, FAM180A, NRK, UGT1A5, TBCK, GART, MAGEB4, SGF29, CYP3A43, ZNF552, GPR33, ATL1, SPATA17, PROX2, GTSF1L, OR13C3, ZNF154, SEC14L1, SPG21, NEU3, THEMIS, VTA1,
LRRC31, MYL3, NLRP4, KIF15, FHL2, EXT2, CCDC134, COX7A2L, NEK5, FAM174B, LENG1, APP, ARHGAP6, RXFP2, OVOL2, GAK, HEXIM1, CDC20, NUTM2D, GSTM2, SDC2, SLC25A51, DRAM1, CYB561D1, GPR151,
NRIP2, IGFBP4, GOLGB1, ESS2, CLEC19A, RCN1, MTERF2, DOCK5, SCAF1, FUT7, ADAMTS12, TRIP4, PCLAF, IL38, USP21, AGER, WDR49, FXYD3, STARD8, IGF1R, KATNB1, FOXL1, ABCG5, CTNNA3, ORMDL3,
GLI3, FCF1, AREL1, ENO3, OR2AP1, PADI2, OR4C12, SCUBE2, KRABD1, TIPE2, TNFAIP8L2-SCNM1, SLTM, PCGF2, H2AC7, VPS33B, MYRFL, APMAP, USP30, ST8SIA5, RCOR3, OPN1MW3, TMEM192, NDUFA9, FMN2, VPS25,
CAPN6, DCP1A, DNLZ, OR1L4, GOLT1A, NIPAL1, NKX2-1, OLFML3, MED19, ZDHHC18, ARHGAP19, GTF2IRD2B, IER5, IL17B, GABARAPL1, OR52K2, TBK1, NFE2, TBC1D17, NCMAP, RAB17, EPCIP, WDR46, HMGCLL1, PCDH10,
ARPC5L, RPL35, COQ4, CA2, MEA1, ETV1, ZC3H11C, LY6G5C, PPP1R11, SPATA31D4, SPATA31D3, SNW1, LRRIQ3, FPGT, ERCC1, SGCA, VWDE, PRB2, ASH2L, BIVM-ERCC5, BIVM, POGLUT2, MEPE, RIPOR3, IRS4,
ANP32D, TCP1, FNBP1L, RGN, ENTPD3, CASTOR1, PHKB, SPATA45, DHRS2, ZNF749, SLC6A20, ENTREP1, HMOX1, NAP1L5, ZCCHC2, MIA, EIF2S3, SYTL5, PCDHGA5, SVIL, STAM, NPY2R, STYK1, AKR7L, CHRND,
ZNF268, NDNF, FABP4, LRCH2, TTBK2, PRELID2, ZNF3, SPATC1, PTGDR2, KLRC3, KLRC4, DSCAM, VWC2, PCDHA1, EPHA1, EXOC6B, B4GALT4, NBPF4, SPO11, CDH17, GRM3, GNPNAT1, BRIP1, ATPSCKMT, ALKBH3,
ZNF776, DYRK1A, ZRANB2, CNRIP1, RNASE13, TIAL1, SLC8A1, CSF3R, UBAP1L, MYO3B, PMEPA1, TUBB, TRIML2, OR52M1, TASL, SCLT1, MRGPRX3, ULK4, SLC35B1, GANC, MMP14, MCIDAS, BASP1, PLEKHB2, NEK4,
RBM48, PDCD4, CYGB, ARMCX4, PRSS54, GINS3, TWF1, GPRIN1, CCDC120, CYB561D2, STK39, ARFIP1, MACROH2A2, OR4E1, OR51B6, DNAJC22, MCF2L2, OR5D13, KCTD20, PXT1, ZNF260, MYRIP, ANKRD2, UBE2E2, PAFAH1B3,
DIPK2B, DDIT4, ZDHHC1, CD81, LDLR, DYRK2, SPARC, ACOT11, CAMKK1, UVRAG, PIAS2, CYB561, LMBR1L, TMEM196, ZNF606-AS1, CORIN, CCDC174, SAP30, FBXO22, IFNA14, PCDHGA6, PMEL, EPHX1, MANF, CLEC12A,
GPX8, TMEM178A, TCEAL7, CC2D2A, CD79B, NFATC2, GJD3, CD74, RXRG, HNRNPA1, CBX5, ZNF567, SERPINA3, IFITM1, NPVF, ANAPC15, DNAJB4, RFWD3, TRIM46, ZNF121, PITHD1, TUBB2B, RPL37, DDX11, NATD1,
CENPU, S100A11, OR2T6, AK8, RPL5, TSPAN3, SLC68A1, TEX264, SLC15A2, PI4KB, MPG, TCEAL5, SMIM30, CBL, CBFA2T3, SLC17A6, NDUFA2, CCDC163, CRYM, SLC50A1, PIERCE1, GDI1, OR5B3, STEAP2, FER1L6,
ZDHHC7, SIX6, SLC23A1, CDHR1, MAPRE2, RNF111, HCST, PRDM14, SAPCD2, TAF9, AK6, SNX3, DPY19L4, CHRNA5, SCGB1D1, CCDC90B, IGFBP3, PPM1D, IQCF2, ASRGL1, OR9Q2, RPSA, TMPRSS3, NOCT, PSPN,
MDFIC2, AKAP1, MMP24OS, MIMS2, PCDHGB6, RPH3A, POLR3G, RPL3, TSSC4, MAP1LC3C, KLC1, KRTAP27-1, CAMSAP2, TWIST1, PRRX2, DROSHA, SELE, FAM240B, FAM163A, PLEKHS1, OR8H1, IRF8, TNFSF13, JTB, CD209,
NDUFAF2, LRRC47, DESI2, TTLL10, TMPRSS13, HSD17B13, NDFIP2, P2RY10, FAM13B, SLCO2A1, CEP152, TPBG, GRID1, CRNN, LAMB1, DPH1, TLCD1, CHORDC1, CCL13, CD274, OR10R2, SLC2A11, LGALS12, SMAD6, REELD1,
SNRNP48, KHSRP, ZNF671, KRTAP22-1, OR8B2, LRRC63, HSD11B1L, PALM, FUT8, SETD4, GPR37, OR2T2, ZNF17, DFFB, MALSU1, WDR74, CTDSP1, LRRC15, LRRC49, NCKAP5L, TJP2, ADCY7, COX7B, POLR2M, SEC31B,
IL10RB, CAPZA1, GLI4, ZNF395, CLDN14, ZNF688, TEX29, MCUR1, DCANP1, KRTAP29-1, MRPS35, CATSPER2, LALBA, PRR27, PDLIM1, YIPF4, COLQ, GPD1, SELENON, MCHR2, KLB, FCRLB, TSLP, SERPINB8, OAF,
CCDC169-SOHLH2, MRM1, ARSL, BTN3A3, MYC, MCCD1, SCNN1A, HIPK3, IRF9, PNPLA3, MS4A15, ABCA6, DCAF15, ASB5, ZNF587B, CCL11, STK32B, IL19, SERINC2, MAP3K14, H2BC13, GDAP1, LANCL1, ST8SIA4, GABRR2,
ZBTB4, POLR2A, MAMSTR, DNPEP, TYW2, ST3GAL4, LIF, NGRN, ADAM2, KHDRBS3, LMNB1, NBR1, BRCA1, SYBU, PRSS48, BICD1, CYP17A1, JPH2, ERVW-1, AKAP11, CYBB, SNX18, OR4Q3, PTMA, SHE,
NR1H3, CCDC47, POU2AF2, CD48, HTN1, ANKEF1, CCNJL, RAB42, OR5AK2, DNASE1L3, ARHGAP11A, DR1, HOXB7, GUCA1B, BMPR1B, PDF, TIMM50, MFAP5, GPR152, PARVG, SLC5A6, TCTN3, CCS, MRPS33, ARNT2,
ITM2C, ESPNL, DNAJC17, POLA1, GABRG3, SPINK1, CCDC124, LCP2, RBM47, ATP1A2, TMEM255B, ATP6V1G1, SCAND3, CDC42, NRDC, KMO, ZNF292, GOSR1, SMIM39, B4GALT1, ANXA1, MIA3, GNRH1, ZNF613, NCBP2L,
RNASEL, UBA5, CDH11, WNT8A, CEP135, KIZ, NLGN4X, FGF1, TRIM3, CADPS2, APOF, CRIM1, CFAP54, KCTD4, OR8I2, SPANXN2, GHR, RNF17, EIF1AX, HCN3, ARHGEF7, NBPF11, TES, FRG1, IGFBP1,
MSANTD3, POLE2, SPAG6, TEX22, SPACA5B, ACTL7A, ELP2, SLC39A6, CAPN9, TMEM140, OR6C3, HIF3A, SENP2, GNL3L, ACSM3, ADH7, RILPL2, CXCR4, BCL2L10, NAB1, ZFP30, SMAP2, USP6NL, ZNF354B, POLR2K,
SPMIP3, SYNPR, POLR2F, SUGP2, CFAP95, KIF16B, AARD, CHD9NB, BDH2, STEAP4, TGM5, RGMB, IL27RA, AADACL4, JAKMIP3, OR52E6, GPR176, SALL2, NXPE2, SPCS3, DNAH10, PTPRC, LOXL3, PRDX5, EIF2S2,
TAF3, CRISPLD2, FAM234B, ATP13A4, MSANTD3-TMEFF1, MMP15, TSC1, TMPRSS6, FOSL1, NANOGP8, CMYA5, JDP2, GRAMD2B, SPIC, MYBPC3, LPGAT1, RBM20, SLFN5, COX7A2, KDM3B, RNASET2, GALNT8, GLDN, ECHDC1, OTX1,
SFTPB, POMK, PAAF1, AGTR1, TMEM275, ZNG1C, STOM, COPS8, ALOX12, PTPN14, PCDHA7, FAIM2, CLMP, GRK5, DGAT2, RNF146, KRTAP11-1, SMAD5, ZNF76, IL18RAP, ICOSLG, SBDS, TIGIT, ALG1L2, PGLS,
TGFB1I1, UCHL3, COMMD6, OR2L8, SLC35A1, GALNT5, EFCAB8, KAT6B, CALHM6, SPANXA1, OR8D4, IPO8, SUMF1, RSL24D1, CCR1, NKX1-2, ZNF32, CCDC190, USPL1, AMBRA1, OXA1L, SLC26A3, AP5Z1, INTS14, RABGGTB,
RORA, PRR14, CHEK2, MAGOHB, NDUFAF5, UGT1A6, DISC1, CIITA, BNIP2, KGD4, CTAGE1, LYPD4, DMRTC2, EPC2, CFAP73, LIPM, DYNLT3, KHDC1, SLC35G5, ROBO1, SPDYE11, SPDYE17, COL5A1, HSFX4, TXNDC9,
PPP2R5D, NOMO2, RNF212B, CCL3, TGM3, IDI1, CHRNA1, AKR1B1, CCL28, TIGD4, EXOC2, SLC35B4, SLC9B1, MTUS1, MRPS18A, GNG11, FTO, ADARB2, FAM184A, CNTF, TEX2, INCENP, PPFIBP1, CSRNP1, ADAM30,
SPG11, TTC13, ARV1, CTSA, MIER3, BPIFB3, CDC6, RGS18, ARSI, ARMH3, CMA1, CCDC166, CFAP53, HAND2, HS3ST3B1, ANO5, CNPPD1, PDE6B, KCNAB2, CLEC7A, OR2T11, RGS16, CD46, OR8D2, CLDN3,
CCDC197, RCAN1, ATOH7, MANEA, PLS1, NTN1, CUBN, TAS2R20, OR5P3, FRS3, PON2, DEFB105A, TRIM8, ANXA2, MYH7B, ICAM4, ZNF274, IGSF10, IGSF5, GAS1, MRPL24, APOBR, ACVR1C, LOXL1, ODF2,
SLC17A4, SCAF8, LZTR1, TMEM26, FAM229B, CMSS1, TSHB, SNRPG, SPDYE12, EAF1, SUCLG1, IRAK1BP1, DEFB112, PRKAB2, FOLR3, IGFALS, SIAE, ACSS1, MAT2B, CDKL3, ZNF623, FCRL3, ZBED5, CNGA3, POLR1G,
INPP5K, LDOC1, MED23, ENPP3, MSH5, SGK3, FAM90A24, OCA2, PPP3CB, KIF2C, NTPCR, PWWP3B, GPS1, PCDHB14, RTN4, MPP3, NBPF15, CSRP1, CDH15, ITGA1, PELO, UBE2L3, NAIP, SESN3, FGF13,
ERCC4, SLC6A13, RIPK2, SLC52A2, CRYBA1, OR5D3, TBX15, SPINK4, LDHD, GMCL1, SLC1A1, HTR3A, FUT1, PPP1R2, GADD45B, USP17L21, USP17L19, USP17L17, USP17L12, USP17L11, USP17L18, DRC11L, RAMAC, P4HA2, CLDN9,
CARMIL2, OR2AT4, CORO7-PAM16, ZNF41, SYNGAP1, UGT1A3, NHSL3, TBC1D15, ITGA7, OR6C70, MMP13, TBC1D2, SPTA1, ZFAND4, FERD3L, TAF11L7, GOLGA1, ICAM1, GSTT2, ASPDH, JOSD2, KIT, ESYT3, DNAH7, IFT43,
CCDC62, MAST2, ATP5PO, ZNF454, DHRS7, MYO16, CCNH, BTNL9, LENEP, LMO3, DCST2, DCST1, NBPF6, LAYN, RCBTB1, ZC3H8, ESYT1, ZC3H10, NPPB, EPC1, ZNF814, HSCB, NDC1, BMP5, LOXL4,
CCNL1, SLC22A10, RDH10, FAM13C, COX14, POLD4, KRT33B, CLEC4D, ARFRP1, RPL36AL, RBM17, TSR1, PTGER4, ACTA1, CTIF, ACTMAP, SLAMF7, TTF2, NACAD, RIN3, MAPK8, G6PC1, GRAP2, AKR1A1, MEIKIN,
THSD4, SPDYA, DHRS1, RIBC1, JAM3, GH2, ZNF184, SIDT2, EDNRA, PGAP4, UCHL5, SLC24A4, SMCP, ZNF223, LY6K, HMGB3, COG8, RPL7L1, GK3, COA4, OR10A4, ZNF235, KRTAP1-4, TRIM39-RPP21, SULF1,
NDUFA8, SLC30A10, PRSS58, OR5AN1, DPPA2, CHRNB2, FNDC7, LURAP1L, OXR1, OR2K2, ANKRD53, PDGFRA, OPHN1, LBP, RUSF1, SNX12, SLC35G4, TFF2, BECN2, RTKN2, ZNF684, DSC3, TRIM73, EIF1, LMAN2,
RFPL4B, SPESP1-NOX5, VASP, DUSP11, KRTAP10-7, GPN3, POU5F1B, FRMD1, OR2W3, GPX6, DHRS4, VRK3, SLC45A3, LZTFL1, ALPK3, PLET1, EWSR1, SHLD2, TLR10, UBR2, TREH, SYNGR1, RBBP9, NUDT19, RAPGEF4,
TRAP1, PSORS1C2, NECAB1, PPP2R3C, DEPDC7, HHLA1, STYX, UMAD1, KCNJ13, CCDC92, OCLN, KLHL34, TEDC1, SAMTOR, CLK3, RFC3, STC1, TRAF3IP2, AP1M1, UXT, MAGEE2, UBA52, PTK2, BCO2, YIPF3,
TNFRSF13B, SUPT4H1, HSPB7, PSD4, G0S2, CBLL2, OR5M10, CLEC11A, VN1R2, COX17, EVA1A, BOD1L2, TMEM128, RRP1B, CCDC141, ZNF668, CNKSR2, ZFP90, PGPEP1, PGRMC2, TOGARAM2, LRGUK, FAM91A1, AKR1C1, F8A1,
ATG4C, TNFSF11, PDCD11, ATP5MK, LONP1, OR10J1, RBIS, SMARCE1, PAPSS1, TMED3, DAO, CCR9, H1-1, SMARCA2, SLC39A7, VCY1B, SMCO1, TARP, POFUT3, KLHL24, CABP1, RSPH3, IFT140, PAX4, CAPSL,
HMGN1, AAAS, OR4D2, FAM117B, TSPO2, EMC10, SOCS3, TP53I11, IL18, VPS50, HOXD11, PDE6D, SLC13A3, ARMH1, IFT57, ZNF180, RNF151, RIMBP2, ZNF267, UQCRB, ZNF19, CFAP96, NPPA, GPR143, AGMO,
MMP8, B3GNT6, RIN2, EFR3A, SMDT1, CFAP97D1, RTRAF, ABI3, GNGT2, CA9, C4BPB, GPR137C, ATP6V1C2, PCDHA12, HDGFL1, EXOSC8, DEFA5, MPZL3, CDR2L, FABP12, ARHGEF10, SMIM43, PRKG1, ARMH4, SNCAIP,
SPATA2L, RXYLT1, PTGR1, ERVFRD-1, OR10K1, SIL1, GPR158, CDRT15L2, KDSR-DT, OR4C15, PPP1R26, PADI6, ZNF234, PHETA2, COL4A1, SMIM46, CBR4, FMO3, ITFG2, CXCL2, CRAMP1, LRRC18, TRIM54, FAM90A23, PNO1,
GDA, NPC1L1, ANAPC13, METTL4, NDC80, ABCC9, CROCC2, SQLE, ZCWPW1, EHBP1L1, PPY, KHDC4, SF3A1, WDR19, ZNF502, HYCC1, GAD1, HSD3B1, RBM4B, TNNI3, CHAD, ALCAM, SEC14L3, RPS3, SOX2,
SLC5A10, CNGB1, HIKESHI, GPR156, EGF, BACE2, SMOX, ANGPT1, CLN8, CUTA, XIRP2, ZMYM5, CCL24, ZNF140, IZUMO3, UQCRC1, PCDH17, PARP6, ZYG11A, UBE2K, LRRC55, NT5DC4, CALML4, ZNF189, MRPL50,
OR10J4, SERPINB13, BOLA3, GLT8D2, HCFC2, TP53TG5, DMRT2, SPECC1L, DIDO1, ITGAX, MS4A3, KLF8, TIMM23, CAPN3, SPATA24, TTLL3, XRN1, H2AL3, PADI1, CTCF, LPIN2, CCDC92B, RER1, RASD2, AP1S3,
RPS6KA2, TIMM17A, GRIK5, PHLDB3, ABHD4, CHGA, IST1, LTA, SDR39U1, TTLL7, BCL6, PEDS1, IRF2-DT, GMNN, IL17D, SAMD1, NBPF26, NOTCH2NLC, MAP3K4-AS1, CD27, METTL25B, DHRS7B, GALR3, OR5B2, TRIM58,
PANO1, RERGL, TPP2, GUCA1C, CCDC198, NOC2L, ITPR1, MAGT1, THAP2, TNFAIP1, IFT20, PMPCB, KLHL3, RFC2, AKAP12, ARL15, TRIM48, MED18, FAM185A, CBARP, TMCO4, PIM2, CTNND2, RFLNB, PLPPR5,
STK36, RNF25, RAD23B, MC3R, TH, CSDC2, VN1R4, MRGPRF, ZNF600, FCRL1, SULF2, ZNF404, TREX2, CCNI, MLC1, OR10H4, SCN1A, ITGA8, NOTCH2, FRG2C, UBE3D, CCT8L2, ADGB, UBE2I, GPR21,
TCN1, MTMR14, UFSP2, ADAMTS3, OR8S1, ID3, GRAMD4, RRM2, ATG5, QNG1, TREML4, HEATR5A, UBA7, MFN1, NANOS2, H3-3A, MAGEC1, CD69, MLYCD, TIMM9, ZC4H2, CCDC181, TPGS1, OR2D2, DOHH,
NKX2-4, HYPK, MTFR1, FRMPD2, PKHD1L1, COL11A2, MRPL9, CFAP43, PXDNL, PHC3, OR52B2, UMOD, RAI1, TNNI1, NSG1, ADCYAP1, EMSY, RTL6, RAB29, MROH6, GRM4, DNM3, PI4K2B, P2RX3, MPP2,
DNAI7, KRTAP2-2, ATP1A3, CADM1, IL36R, PGAP1, MED30, GPR119, IDO1, BTG4, PLPPR2, LCE2B, DNAI3, UBAC1, CCR6, CGNL1, NDUFA12, TMPRSS4, RIOK3, ZKSCAN5, PCBP2, PRSS23, SPTSSA, HMGCS1, GPATCH4,
NBPF12, NEIL3, RAB41, ZNF28, RBM27, SORBS1, KLRC1, LSM14B, KRTAP15-1, MYL5, NUBP2, LUZP4, CRYBA4, ZNF8, APRT, CD82, ZNF708, LRP12, ATP4B, CCDC142, CEACAM21, DCN, PHKG1, HOXC6, CTTNBP2,
ERVK3-1, PLCE1, CST7, TBC1D22B, COL10A1, PLA2G2A, THBS2, CD247, GLYATL1, QSER1, PRCP, MPHOSPH8, THOC5, PARP8, NDUFA7, ERGIC1, NRP1, RIOX1, PPAN-P2RY11, ADM, TTR, CTSS, MAS1L, STXBP3, MAG,
PRICKLE2, SPATS1, ZMYND11, PMF1-BGLAP, NEK9, MYCBP2, RBP4, UBE2Z, TRIM72, RBM11, B4GALT5, ADIPOQ, TNFAIP8, LCT, PNISR, FAM167B, SLC35D2, ERICH6B, ATP5F1E, TIE1, KCNA6, GARS1, MMP23B, GUCA1ANB-GUCA1A, ENTHD1,
RBM33-DT, GPR3, PCDHB12, GNLY, GJB4, UTS2B, HPN, FBLN7, AKT1, PEX12, PCDHGB4, FTSJ3, PLCH2, STX16, SPATA31A3, CCN6, LRRC37A3, PIWIL2, HTN3, NIT2, NKPD1, PINLYP, GCH1, UHRF2, RBM25,
ROBO3, RD3, HLA-A, OR4X2, RNF32, WWTR1, TFIP11, UCHL1, CENATAC, FCRL4, ZNF433, PLPPR1, SCUBE1, ATP2C1, OR52W1, ZNF705D, GPR179, PIGW, PCSK1N, SUPT16H, KRTAP21-2, PKN2, DPYD, GJD4, PTPRK,
MED28, FCN1, GZF1, EMC2, HACD1, CEP44, FBXO8, GSTA3, NUB1, NAV3, ENAH, HSPA2, NLRP6, PLEKHG5, AP3B1, ERGIC2, NRSN2, WNT3, WNT9B, NUTM2B, NUTM2A, CTSO, TM4SF19, SNED1, SYCP2L,
KIAA0825, SLF1, CYTH4, GCC1, ITGB6, APOL6, TRIM42, NUDCD1, ENY2, PNPLA7, PTPRF, MYCBPAP, JMY, DMGDH, POP5, GLYR1, PRR33, SPHK1, ZNF606, CDC42EP2, TM4SF1, IFTAP, TBC1D10C, WIF1, SNAI1,
KLHL25, ZNF852, ITPK1, CNOT6, MGRN1, CWC25, AMY2B, PLCL2, PNKP, KCNIP4, PRR23A, MRPS22, MAP6D1, OR4S2, OR2M2, FOXD4, FOLH1, POLK, GET1, ZBED2, SCGB3A2, CCL27, P2RX7, SKP1, RNF138,
SIN3A, SMIM12, NOG, GCC2, ZNF445, CCNYL1B, MICALL2, ATP6V1C1, SNN, MUC21, ERI1, CD226, PATE1, GNB2, LRP2, KRTAP20-4, GTF2B, TMT1B, ICOS, YTHDC1, POSTN, ATP1B1, GSTM3, FMNL2, SLC26A9,
CLEC20A, IARS2, SLC25A30, RPL23, AQP4, N4BP2L2, FKBP4, DUOX2, DUOXA2, KCNN4, SH3YL1, MRPL3, PAEP, CYCS, TTC36, ADGRF3, RPL15, SMPX, ERLIN1, GUCY2C, TPM4, TENT4B, SLC1A3, NOP53, ZNHIT2,
MRGPRE, PDCD6, GGT5, AZIN2, AK2, AKAP3, RAP1A, LYPD8, CDR2, DCD, UGT2B10, HCAR2, FAR1, IGSF23, LARP1B, NXNL2, SPRTN, DXO, CASP2, OR4K3, IP6K1, SLC51B, MAP3K21, ESRRB, CEP162,
ZNF605, CHFR, GJA10, PARP14, NFATC3, SIRT1, FAM177A1, MTNR1B, PPP4R4, CBX2, CDKL1, PACS2, SCNN1B, MYBPC2, CYB5R4, C5AR2, SMCHD1, CPLANE1, GRK6, DDX60, EXOSC6, FBXO4, PHETA1, SACK1A, HDGFL3,
HNRNPD, BBS10, DNAH3, FAM50B, DCLK2, SLC39A12, RMND5A, ZNF614, TACO1, SDC4, NPSR1, CZIB, DUSP12, ITGB3, LYRM4, DERA, MAP3K13, BAIAP2L2, CCDC177, KATNBL1, PIP4P2, ZNF467, TBC1D20, MAPK8IP1, RXFP1,
TMEM74, OR11H7, CRABP1, ALKAL2, HEPN1, CEP170, MAP3K8, UPF2, MED29, PAF1, PRAC2, PPP1R10, PAGE2B, H1-0, PDPR, RUNX1T1, CERT1, CDK8, VLDLR, PTGS2, CCDC61, TRA2B, RIPOR2, PRPF6, BTBD10
